Organism: Rattus norvegicus
Source: miEAA, GO Annotations indirect mature

microRNAs (1):
- rno-miR-17-5p

microRNA set: positive regulation by host of viral genome replication (GO:0044829)
